GO term: biliverdin reductase (NADPH) activity
Species: Macaca mulatta
Database: Gene Ontology annotations
Description: Catalysis of the reaction: bilirubin IXalpha + NADP+ = biliverdin IXalpha + NADPH + H+.
Identifier: GO:0106277
Synonyms: biliverdin reductase (NADP+) activity
Parent terms: is a biliverdin reductase [NAD(P)H] activity
Aspect: molecular function
Evidence codes: IEA electronic annotation

Genes annotated directly (1):
- BLVRA (biliverdin reductase A): enables, IEA
